Photodysphoria
Homo sapiens, Enrichr library DisGeNET

Set type: genes associated with a disease
Resource: https://www.disgenet.org

Genes (180):
ABCA4, ADAM9, AGBL5, AHI1, AHSG, AIPL1, AIRE, ALDH3A2, ALMS1, AP3B1, AP3D1, ARHGEF18, ARL2BP, ARL6, ATF6, BBS2, BEST1, C4A, CA4, CABP4, CACNA1F, CACNA2D4, CCR1, CDHR1, CEP78,
CERKL, CFAP418, CHST6, CLRN1, CNGA1, CNGA3, CNGB1, CNGB3, CNNM4, COL17A1, CRB1, CRX, CTNS, DDB2, DHDDS, DRAM2, ERAP1, ERCC2, ERCC6, EYS, FAM161A, FAS, FOXC2, FSCN2, GJB2,
GJB6, GNAT2, GNB3, GPR143, GUCA1A, GUCA1B, GUCY2D, HADHA, HARS1, HGSNAT, HK1, HLA-A, HLA-B, IDH3B, IFT140, IFT172, IL10, IL12A, IL12A-AS1, IL23R, IMPDH1, IMPG2, ITGB6, ITM2B, KCNJ13,
KCNV2, KIZ, KLHL7, KLRC4, KRT12, KRT3, LRAT, LRMDA, LTBP2, LYST, MAK, MAPT, MBTPS2, MC1R, MCOLN1, MEFV, MERTK, MITF, NEK2, NLRP1, NOD2, NR2E3, NRL, OCA2, OFD1,
OPN1LW, OPN1MW, OVOL2, PCARE, PCNA, PCYT1A, PDE6A, PDE6B, PDE6C, PDE6G, PDE6H, PIKFYVE, PITPNM3, PLCD1, PNPLA6, POC1B, POLA1, POLH, POMGNT1, PRCD, PROM1, PRPF3, PRPF31, PRPF4, PRPF6,
PRPF8, PRPH2, RAB28, RAX2, RBP3, RDH12, REEP6, RGR, RGS9, RGS9BP, RHO, RIMS1, RLBP1, ROM1, RP1, RP2, RP9, RPE65, RPGR, RPGRIP1, RTN4IP1, SAG, SAT1, SCAPER, SCN1A,
SEMA4A, SLC1A3, SLC24A5, SLC39A4, SLC45A2, SLC6A19, SLC7A14, SNRNP200, SPATA7, STAT4, TACSTD2, TAT, TGFBI, TIMM8A, TLR4, TOPORS, TP63, TTC8, TTLL5, TUB, TULP1, TYR, UBAC2, UNC119, USH2A,
VSX1, XPA, XPC, ZNF408, ZNF513
